Gene list: GOMF_CARBON_NITROGEN_LIGASE_ACTIVITY_WITH_GLUTAMINE_AS_AMIDO_N_DONOR
Species: Mus musculus
Database: MSigDB 2026.2.Mm, GO molecular function
Description: carbon-nitrogen ligase activity, with glutamine as amido-N-donor
Exact source: GO:0016884

Members (8):
Cad, Pfas, Gmps, Asns, Gatb, Qrsl1, Cps1, Nadsyn1
